rRNA pseudouridine synthesis
Homo sapiens, Harmonizome dataset GO Biological Process Annotations 2025

The intramolecular conversion of uridine to pseudouridine in an rRNA molecule. (Gene Ontology, GO_0031118)

Link: http://amigo.geneontology.org/amigo/term/GO:0031118
Set type: biological process
Association: gene-biological process associations from curated gene annotations
Measurement: association by literature curation

Genes (9):
NAF1, RPUSD1, RPUSD4, NHP2, DKC1, TSR3, NOP10, RPUSD2, GAR1
